Organism: Candida albicans SC5314
Source: Gene Ontology annotations
Aspect: molecular function
Evidence codes: IBA biological aspect of ancestor

Genes annotated directly (1):
- RAD50 (MRX complex DNA-binding subunit): enables, IBA

GO term: G-quadruplex DNA binding
Binding to G-quadruplex DNA structures, in which groups of four guanines adopt a flat, cyclic Hoogsteen hydrogen-bonding arrangement known as a guanine tetrad. The stacking of guanine tetrads results in G-quadruplex DNA structures. G-quadruplex DNA can form under physiological conditions from some G-rich sequences, such as those found in telomeres, immunoglobulin switch regions, gene promoters, fragile X repeats, and the dimerization domain in the human immunodeficiency virus (HIV) genome.
Identifier: GO:0051880
Synonyms: G quadruplex DNA binding; G quartet DNA binding; G-DNA binding; G-quartet DNA binding; quadruplex DNA binding; tetraplex DNA binding
Parent terms: is a DNA binding
